Set: East co-ordinate of birthplace in UK 130 raw
Species: Homo sapiens
Database: Enrichr library UK Biobank GWAS v1
Set type: genes mapped to variants associated with a trait
Resource: https://www.ukbiobank.ac.uk/tag/gwas/

Genes (102):
- PNISR (PNN interacting serine and arginine rich protein)
- PAIP2B (poly(A) binding protein interacting protein 2B)
- GRAMD2B (GRAM domain containing 2B)
- SSBP3 (single stranded DNA binding protein 3)
- LRP1B (LDL receptor related protein 1B)
- GALC (galactosylceramidase)
- COL6A5 (collagen type VI alpha 5 chain)
- NLRC5 (NLR family CARD domain containing 5)
- ENTHD1 (ENTH domain containing 1)
- RAB40C (RAB40C, member RAS oncogene family)
- PCDH7 (protocadherin 7)
- TAFA2 (TAFA chemokine like family member 2)
- LINC01098 (long independently transcribed non-coding RNA 1098)
- SMYD2 (SET and MYND domain containing 2)
- YY1AP1 (YY1 associated protein 1)
- AKIRIN2 (akirin 2)
- ARHGAP15 (Rho GTPase activating protein 15)
- ELAVL2 (ELAV like RNA binding protein 2)
- ELOVL6 (ELOVL fatty acid elongase 6)
- FOXB2 (forkhead box B2)
- SLIT1 (slit guidance ligand 1)
- FOXP1 (forkhead box P1)
- LINC01387 (long independently transcribed non-coding RNA 1387)
- TAMM41 (TAM41 mitochondrial translocator assembly and maintenance homolog)
- NANOS1 (nanos C2HC-type zinc finger 1)
- MYL12A (myosin light chain 12A)
- IL38 (interleukin 38)
- ROPN1 (rhophilin associated tail protein 1)
- NEGR1 (neuronal growth regulator 1)
- PCDH17 (protocadherin 17)
- HECW1 (HECT, C2 and WW domain containing E3 ubiquitin protein ligase 1)
- FZD1 (frizzled class receptor 1)
- ZMIZ1 (zinc finger MIZ-type containing 1)
- SERPINE1 (serpin family E member 1)
- ADGRF2P (adhesion G protein-coupled receptor F2, pseudogene)
- ZNF804A (zinc finger protein 804A)
- ITK (IL2 inducible T cell kinase)
- MYBPH (myosin binding protein H)
- ZNF407 (zinc finger protein 407)
- KCNAB1 (potassium voltage-gated channel subfamily A regulatory beta subunit 1)
- CAPN14 (calpain 14)
- SMC2 (structural maintenance of chromosomes 2)
- DLEU1 (deleted in lymphocytic leukemia 1)
- TXNRD2 (thioredoxin reductase 2)
- LRATD1 (LRAT domain containing 1)
- RAB3GAP1 (RAB3 GTPase activating protein catalytic subunit 1)
- DLGAP2 (DLG associated protein 2)
- GJA3 (gap junction protein alpha 3)
- PCNX2 (pecanex 2)
- MAML2 (mastermind like transcriptional coactivator 2)
- TUB (TUB bipartite transcription factor)
- TMEM163 (transmembrane protein 163)
- NKAIN2 (sodium/potassium transporting ATPase interacting 2)
- CABLES1 (Cdk5 and Abl enzyme substrate 1)
- SPMIP3 (sperm microtubule inner protein 3)
- FMN1 (formin 1)
- DLG1 (discs large MAGUK scaffold protein 1)
- UBE2L3 (ubiquitin conjugating enzyme E2 L3)
- RASAL2 (RAS protein activator like 2)
- GNAL (G protein subunit alpha L)
- CXCR4 (C-X-C motif chemokine receptor 4)
- ESRRB (estrogen related receptor beta)
- SUMO3 (small ubiquitin like modifier 3)
- SULF1 (sulfatase 1)
- EPM2A (EPM2A glucan phosphatase, laforin)
- THAP12 (THAP domain containing 12)
- ZNF564 (zinc finger protein 564)
- CBLC (Cbl proto-oncogene C)
- ANP32E (acidic nuclear phosphoprotein 32 family member E)
- FSD2 (fibronectin type III and SPRY domain containing 2)
- PRSS16 (serine protease 16)
- LAMA2 (laminin subunit alpha 2)
- SYNDIG1 (synapse differentiation inducing 1)
- FRG2C (FSHD region gene 2 family member C)
- CSMD3 (CUB and Sushi multiple domains 3)
- ETAA1 (ETAA1 activator of ATR kinase)
- LASP1 (LIM and SH3 protein 1)
- AMY1C (amylase alpha 1C)
- TRIM31 (tripartite motif containing 31)
- TOMM5 (translocase of outer mitochondrial membrane 5)
- CCDC12 (coiled-coil domain containing 12)
- NALF1 (NALCN channel auxiliary factor 1)
- NAP1L1 (nucleosome assembly protein 1 like 1)
- CMPK2 (cytidine/uridine monophosphate kinase 2)
- EPHA5 (EPH receptor A5)
- EDIL3 (EGF like and discoidin domains 3)
- EPHB1 (EPH receptor B1)
- DKK3 (dickkopf Wnt signaling pathway inhibitor 3)
- SLC2A14 (solute carrier family 2 member 14)
- CORO2B (coronin 2B)
- NUP153 (nucleoporin 153)
- ADCYAP1 (adenylate cyclase activating polypeptide 1)
- PLEKHA7 (pleckstrin homology domain containing A7)
- PKN2 (protein kinase N2)
- CHSY3 (chondroitin sulfate synthase 3)
- EGFLAM (EGF like, fibronectin type III and laminin G domains)
- ZNF423 (zinc finger protein 423)
- CUZD1 (CUB and zona pellucida like domains 1)
- SEMA6A (semaphorin 6A)
- GPHN (gephyrin)
- NF2 (NF2, moesin-ezrin-radixin like (MERLIN) tumor suppressor)
- TBC1D22A (TBC1 domain family member 22A)
